# hyperimmunoglobulinemia D periodic fever syndrome

Organism: Saccharomyces cerevisiae S288C
Source: Alliance of Genome Resources disease annotations
Evidence codes: IEA electronic annotation

A hyperimmunoglobulin syndrome that is characterized as periodic fever from early infancy accompanied by elevated serum C-reactive protein and that has material basis in homozygous or compound heterozygous mutation in the gene encoding mevalonate kinase (MVK) on chromosome 12q24.

Associated genes (1):
- ERG12 (mevalonate kinase): implicated via orthology, IEA based on MVK (Hsa), Mvk (Mmu)

Identifier: DOID:0081450
Synonyms: hyper IgD syndrome; hyper IgD syndromes; HYPERIMMUNOGLOBULIN D WITH PERIODIC FEVER; hyperimmunoglobulinemia D; hyperimmunoglobulinemia D and periodic fever syndrome; periodic fever, Dutch type
Parent terms: is a hyperimmunoglobulin syndrome
